GO term: granulocyte colony-stimulating factor binding
Species: Sus scrofa
Database: Gene Ontology annotations
Description: Binding to granulocyte colony-stimulating factor, G-CSF.
Identifier: GO:0051916
Synonyms: G-CSF binding; granulocyte colony stimulating factor binding
Parent terms: is a cytokine binding
Aspect: molecular function
Evidence codes: IEA electronic annotation

Genes annotated directly (1):
- CSF3R (colony stimulating factor 3 receptor): enables, IEA
